# serum response element binding

Organism: Macaca mulatta
Source: Gene Ontology annotations
Aspect: molecular function
Evidence codes: IBA biological aspect of ancestor; IEA electronic annotation

Binding to a serum response element (SRE), a short sequence with dyad symmetry found in the promoters of some of the cellular immediate-early genes, regulated by serum.

Genes annotated directly (1):
- SRF (serum response factor): enables, IEA; IBA

Identifier: GO:0010736
Parent terms: is a RNA polymerase II cis-regulatory region sequence-specific DNA binding
